Gene list: kif11
Species: Homo sapiens
Database: Harmonizome dataset GeneRIF Biological Term Annotations
Description: kinesin family member 11. This gene encodes a motor protein that belongs to the kinesin-like protein family. Members of this protein family are known to be involved in various kinds of spindle dynamics. The function of this gene product includes chromosome positioning, centrosome separation and establishing a bipolar spindle during cell mitosis. [provided by RefSeq, Jul 2008] (NCBI Entrez Gene Database, 3832)
Set type: biological term
Association: gene-biological term associations from literature-supported statements describing functions of genes
Measurement: association by literature curation

Genes (5):
CKAP5 KIF11 KPNB1 RAN TPX2
